Organism: Mus musculus
Source: miEAA, GO Annotations indirect mature

microRNAs (20):
mmu-miR-124-3p, mmu-miR-144-3p, mmu-miR-17-5p, mmu-miR-181a-5p, mmu-miR-1a-3p, mmu-miR-201-5p, mmu-miR-223-3p, mmu-miR-26a-5p, mmu-miR-29a-3p, mmu-miR-301b-3p, mmu-miR-30e-5p, mmu-miR-33-3p, mmu-miR-33-5p, mmu-miR-340-5p, mmu-miR-342-3p, mmu-miR-34a-5p, mmu-miR-377-3p, mmu-miR-425-5p, mmu-miR-758-3p, mmu-miR-9-5p

microRNA set: high-density lipoprotein particle binding (GO:0008035)
